# increased cytoplasmic protein level during vegetative growth

Organism: Schizosaccharomyces pombe
Source: PomBase single-locus phenotype annotations

A cell phenotype in which the amount of protein measured in the cytoplasm of a cell is higher than normal when the cell is in the vegetative growth phase of the life cycle. Total protein or a specific protein may be affected.

Genes whose perturbation gives this phenotype (3):
- mtf1 (RNA polymerase-specificity factor Mtf1): mtf1+ (wild_type, Overexpression, microscopy) PMID:21138961
- nhe1 (plasma membrane/prospore membrane sodium ion/proton antiporter Nhe1/Sod2): nhe1-P146D (amino_acid_mutation, Not assayed or wild type, microscopy) PMID:19171118; nhe1-T142S (amino_acid_mutation, Not assayed or wild type, microscopy) PMID:19171118; nhe1-P146A (amino_acid_mutation, Not assayed or wild type, microscopy) PMID:19171118; 1 more
- pka1 (cAMP-dependent protein kinase catalytic subunit Pka1): pka1-sam7 (amino_acid_mutation, Not assayed or wild type, microscopy) PMID:21879336; pka1-sam5 (amino_acid_mutation, Not assayed or wild type, microscopy) PMID:21879336; pka1-T356D (amino_acid_mutation, Not assayed or wild type, microscopy) PMID:21879336

Identifier: FYPO:0000849
Synonyms: cytoplasmic accumulation of protein; cytoplasmic protein accumulation during vegetative growth; increased protein level in cytoplasm during vegetative growth
Parent terms: is a increased protein level during vegetative growth
